Organism: Homo sapiens
Source: Rat Genome Database disease ontology annotations
Evidence codes: IAGP association of genotype and phenotype

Genes annotated directly (2):
- COL1A2 (collagen type I alpha 2 chain): IAGP from ClinVar PMID:25741868
- PAPSS1 (3'-phosphoadenosine 5'-phosphosulfate synthase 1): IAGP from ClinVar

Disease: Platybasia
A developmental deformity of the occipital bone and upper end of the cervical spine, in which the latter appears to have pushed the floor of the occipital bone upward. (Dorland, 27th ed)
Identifier: DOID:9001121
Synonyms: Basilar Impression; Basilar Impressions; Platybasias
Parent terms: is a spinal disease; is a bone development disease; is a Craniofacial Abnormalities
